# mmu-miR-409-3p

Organism: Mus musculus
Source: RegNetwork

Targets (274):
1700129C05Rik, 4921539E11Rik, A830073O21Rik, Adam10, Adam23, Adamts18, Adgrb3, Adgrf1, Adk, Aifm3, Akip1, Ammecr1l, Ank2, Anp32b, Antxr1, Ap3s1, Arg2, Arhgap18, Arhgap24, Asap2, Asph, Bach2, BC017612, BC057079, Bcl11a,
Bnip2, Btbd3, C77370, Cacnb4, Calm1, Camk2a, Cand1, Ccdc81, Cep192, Chn1, Chodl, Ciao2a, Cited2, Cldn25, Clhc1, Cntln, Cntn4, Col27a1, Csmd1, Csmd3, Csnk1g3, Ctbp1, Ctcf, Ctnna2, Ctnnb1,
Cyp4f14, Cysltr2, Dab1, Dcun1d3, Desi2, Dnajb11, Ebag9, Ebf3, Efcab11, Efhc1, Efna1, Eif4e, Elac1, Elavl4, Elovl6, Enox1, Epgn, Esm1, Esrrg, Esyt1, Ewsr1, Ezr, Fam110b, Fam168a, Fam193b,
Fat4, Faxc, Fbxo33, Fcho2, Fezf1, Flg2, Fmr1, Foxp1, Frmd6, Frzb, G6pc1, Gad2, Gadd45gip1, Gata2, Gkn2, Glt28d2, Gm6787, Gm904, Gorasp2, Gpbp1, Gpm6b, Gpr85, Grhl3, Gsk3b, H3f3b,
Hadhb, Hbp1, Hmgb2, Hnrnpa2b1, Hnrnpdl, Hnrnph2, Hnrnpk, Hormad1, Hoxd8, Hspa12a, Htra1, Ica1l, Iftap, Il13, Il15ra, Il22, Ip6k2, Iqcj, Itga9, Kalrn, Kansl1, Kcnk1, Kcnma1, Kdm5d, Klf4,
Kras, Lamp1, Larp1b, Lats2, Lcn4, Lelp1, Lhfpl1, Lhx2, Lhx6, Lingo2, Lmbrd1, Lmo4, Lnx2, Lrrn1, Mad2l2, Mag, Map4k4, Matr3, Mbd2, Mcrip2, Mefv, Mmd, Morf4l2, Mpp7, Msh6,
Msrb3, Mtf2, Myo5a, Nap1l3, Nbas, Nfia, Notch2, Npas3, Nr1h4, Nr3c1, Nr4a2, Nrros, Nsl1, Nudt11, Pah, Pam, Pank2, Pank3, Pappa2, Parp2, Pcsk2, Pdhx, Peli1, Phactr3, Phf20,
Phf8, Pip4p1, Pithd1, Plxnc1, Pnn, Ppargc1a, Ppm1d, Ppm1e, Ppp2r5e, Prpf39, Prpf4b, Ptbp1, Ptgr3, Rab13, Rab27b, Rab39a, Rbm26, Rcor2, Rdh12, Ret, Rfx3, Rgs2, Rhoh, Rimbp3, Riox1,
Rnf128, Rnf38, Rorb, Rpgr, Rsbn1, Rspo3, Rsrp1, Rubcnl, Rybp, Sash1, Schip1, Scube2, Sec61a2, Sec62, Senp6, Senp7, Sephs1, Sh3bgrl3, Sis, Slc17a6, Slc30a10, Slc33a1, Slc39a7, Smap1, Smim15,
Smpdl3a, Smr3a, Smyd3, Son, Sp3, Spryd4, Srgn, Sri, Srsf10, Srsf2, Ss18, St18, Stam, Stra13, Tbc1d4, Tbx22, Tcf7l2, Tet2, Tex16, Tex21, Tfap4, Tmem229b, Tnik, Tnrc6a, Top2b,
Tpm1, Tpr, Trim33, Trpc5, Trps1, Ttc17, Ttll13, Twist1, Ube2d2a, Ube2n, Ubqln2, Ubtfl1, Upp2, Usp3, Washc3, Wls, Wrnip1, Xrn2, Zbtb43, Zc3h6, Zdhhc20, Zeb1, Zeb2, Zfhx4
